Organism: Mus musculus (genes given as human orthologs)
Source: ChEA3, literature ChIP-seq library
Content: genes bound by the factor in one published ChIP-seq study

Putative targets (275):
A2M, ABCA4, ABCA5, ABCC5, ACKR2, ADAMTS3, ADCY8, ADH1A, ADIPOQ, AGBL2, AKAP6, AKAP9, ANKRD44, APP, AQP9, ARHGAP18, ASXL3, ATP8A1, ATXN1, B3GAT2, B4GALNT2, BCL6, BHLHE22, BHMT, BMPER,
BTN1A1, C1QL3, C2, CACNA2D1, CADM1, CAMK1, CAMKK2, CAPN1, CARTPT, CBLN4, CDA, CDH2, CELF2, CEP70, CIB2, CLDN7, CLIC4, CLMN, CMTM8, CNRIP1, COBLL1, COL25A1, CREM, CST9, CSTA,
CTDSP2, CUL3, DAAM1, DAG1, DCT, DDHD1, DENND1A, DMRT3, DNMBP, DOK4, EDN1, EDNRA, EFCAB5, ELAC1, ELF5, ELOVL4, EPX, ERC2, ERG, ERN1, ERO1A, ERRFI1, ESR1, ESRRG, ESX1,
ETV2, F11R, FABP3, FABP5, FBN2, FBXO32, FFAR4, FGF2, FOXQ1, GATA6, GCNT2, GLIPR2, GNAS-AS1, GPR137B, GRID2, GRIK3, GSX2, GULP1, HEATR6, HELZ, HEXA, HOXA10, HOXA3, HOXA5, HOXA7,
HOXA9, HOXB7, HOXB8, HOXC4, HOXC6, HOXC8, HOXC9, HOXD4, HPGD, HSPB8, HTT, IFNGR2, IGF2, IGF2-AS, IGF2BP3, IL10RB, INSL6, IP6K3, ITGA11, ITGAV, ITGB3, JAK1, JAK2, JAM3, KCND2,
KCTD6, KLHL40, KMT2E, KRT20, KRT8, LAMA2, LARGE1, LMO4, LRRC15, LRRC4B, MAFF, MAGI3, MAN1C1, MARK1, MAST2, MBNL3, MGAM, MICU1, MLLT3, MNX1, MOB3B, MPV17L, MRPL23, MSX1, MSX2,
MTM1, MUC20, MYH10, MYL6, MYO1D, NAT1, NAV3, NCF2, NEDD9, NEU1, NIBAN1, NIN, NIPAL1, NT5DC3, OCIAD2, OLFM1, OSBPL8, OXCT1, P4HA1, PAM, PAN3, PAPSS2, PBX3, PCP4, PDE4DIP,
PDZRN3, PEG10, PELI2, PGAM2, PHACTR2, PHLPP1, PHOX2B, PIK3CB, PIP4K2A, PLA2G12B, PLA2G7, PLD1, PLPP3, PMP22, PPP6R3, PRB1, PROM1, PSD3, PTBP3, PTPN9, PTPRB, RAB22A, RASSF4, RCN2, REEP3,
RMND5A, RNF103, RNF152, RNF39, RTN1, SATB1, SCARA3, SCCPDH, SCML4, SCRN1, SDC2, SGCB, SGCE, SGPP1, SH2D4A, SH3BGR, SIAH2, SLC16A10, SLC25A20, SLC30A4, SLC35G1, SLC44A1, SLC8A1, SLK, SMARCA2,
SMPDL3A, SMYD3, SNX1, SNX7, SOBP, SORBS1, SOX6, SPARCL1, SPEG, SPTLC2, ST3GAL3, ST8SIA6, STK33, SYNJ1, SYNPR, SYVN1, TAAR2, TCF12, TES, THBS1, THBS4, TMEM117, TMPRSS2, TNNT3, TPBG,
TPH2, TREML4, TRIO, TRPM6, TSPAN18, TULP4, UBE2H, UBXN4, USP47, VAV3, VCL, VDAC3, VPS26A, WDFY4, WIPF1, WLS, WNT5A, XPR1, YPEL5, ZBTB10, ZBTB44, ZDHHC2, ZFAND5, ZNRF4, ZW10

Experiment (factor, PMID, method, cell type, species): CDX2 19796622 CHIPSEQ MESC MOUSE
